# regulation of cytoplasmic translational initiation in response to stress

Organism: Dictyostelium discoideum
Source: Gene Ontology annotations
Aspect: biological process
Evidence codes: ISS sequence or structural similarity

Modulation of the frequency, rate or extent of cytoplasmic translational initiation as a result of a stimulus indicating the organism is under stress. The stress is usually, but not necessarily, exogenous (e.g. temperature, humidity, ionizing radiation).

Genes annotated directly (2):
- DDB_G0279487 (GCN1-like protein): involved in, ISS
- DDB_G0287757 (hypothetical protein): involved in, ISS

Identifier: GO:1990611
Parent terms: is a regulation of translational initiation in response to stress; is a regulation of cytoplasmic translational initiation; is a regulation of cytoplasmic translation in response to stress
